Organism: Drosophila melanogaster
Source: Alliance of Genome Resources curated wild-type expression

Genes expressed here (8):
- amon (amontillado): (adult stage, in situ reporter) PMID:26536237
- dnc (dunce): (adult stage, in situ reporter) PMID:28076795
- drk (downstream of receptor kinase): (adult stage, immunohistochemistry) PMID:24035392
- Gs2 (Glutamine synthetase 2): (adult stage, immunohistochemistry) PMID:20370889
- Mip (Myoinhibiting peptide precursor): (adult stage, immunohistochemistry) PMID:26948873; (adult stage, in situ reporter) PMID:26948873; 1 more
- Nmdar1 (NMDA receptor 1): (adult stage, immunohistochemistry) PMID:20370889
- sNPF (short neuropeptide F precursor): (adult stage, immunohistochemistry) PMID:18205208; (adult stage, immunohistochemistry) PMID:23760890
- Wnt5 (Wnt oncogene analog 5): (pharate adult stage P8, immunohistochemistry) PMID:25981040

Further genes annotated to more specific terms (56):
Ir68a, drl, Mef2, mir-let7, dpr10, DAAM, lncRNA:let7C, Sema1a, mnb, Pka-R2, dlg1, DAT, scrib, Rdl, Nrg, DCP2, ey, ple, CG17646, Fas2, SerT, IP3K2, trio, Oamb, Tab2,
for, gish, ChAT, hec, Drl-2, 14-3-3zeta, fru, Ent2, scb, Gga, rsh, Gprk2, amn, Pka-C1, Delta, EcR, VGlut, Slob, yin, Eaat2, Dop1R2, Optix, neur, nemy, orb2,
lilli, 14-3-3epsilon, rut, prt, TER94, Tdc2

Structure: lobe system of adult mushroom body
The adult mushroom body lobe system consists of a dorsal branch composed of two intertwined lobes (alpha and alpha') and a medial branch consisting of three parallel lobes (beta, beta' and gamma) (Aso et al., 2014). The lobes can be divided into layers, which form strata spanning the length of each lobe, and slices, which are full width subdivisions of the length of each lobe (Aso et al., 2014).
Identifier: FBbt:00013688
Parent terms: is a lobe system of mushroom body; part of adult mushroom body
Child terms with annotated genes: medial lobe of adult mushroom body (53); vertical lobe of adult mushroom body (50)
